Relations of Homo sapiens ESRRG in curated interaction databases, through Pathway Commons

ESRRG interacts with ACOT4 (BioGRID) [PMID 33961781]; ADCY4 (IntAct/BioGRID) [PMID 32296183]; APP (BioGRID) [PMID 21832049]; ARHGEF15 (BIND/BioGRID) [PMID 15604093]; ATM (IntAct/BioGRID) [PMID 32296183]; BPHL (IntAct/BioGRID) [PMID 32296183]; C22orf23 (IntAct/BioGRID) [PMID 32296183]; CAMK2G (IntAct/BioGRID) [PMID 32296183]; CCDC33 (BioGRID) [PMID 32296183]; CCL8 (IntAct) [PMID 33179750]; CREBZF (IntAct) [PMID 19690166]; DAXX (HPRD) [PMID 15604093]; DDX3Y (BioGRID) [PMID 33961781]; DEUP1 (IntAct/BioGRID) [PMID 25416956, 32296183]; DNMT3L (BioGRID) [PMID 24952347]; DUT (BIND/BioGRID/HPRD) [PMID 15604093]; EBP (BIND/BioGRID) [PMID 15604093]; EFHC2 (IntAct/BioGRID) [PMID 32296183]; ESRRA (BIND/IntAct/BioGRID) [PMID 15604093, 17157980, 17488637, 18673300, 32296183, 33961781]; ESRRB (IntAct/BioGRID) [PMID 32296183, 33961781]; EXOSC7 (IntAct/BioGRID) [PMID 32296183]; FAM107A (IntAct/BioGRID) [PMID 32296183]; FAM9A (IntAct/BioGRID) [PMID 32296183]; FASTK (IntAct/BioGRID) [PMID 32296183]; GATA4 (BioGRID) [PMID 35182466].
ESRRG interacts with HGS (BioGRID) [PMID 19019082]; HIF1A (BioGRID) [PMID 18509053]; IFNA5 (IntAct) [PMID 33179750]; IL12B (IntAct) [PMID 33179750]; IL17A (IntAct) [PMID 33179750]; IL31 (IntAct) [PMID 33179750]; ISCA1 (BioGRID) [PMID 33961781]; KIFC3 (IntAct/BioGRID) [PMID 25416956]; LRRK2 (IntAct/BioGRID) [PMID 29513927]; MCC (IntAct/BioGRID) [PMID 32296183]; MEOX2 (IntAct/BioGRID) [PMID 25416956]; MFHAS1 (IntAct/BioGRID) [PMID 29513927]; MRE11 (BioGRID) [PMID 33961781]; MRM1 (IntAct/BioGRID) [PMID 32296183]; NBN (BioGRID) [PMID 33961781]; NCOA1 (BIND/BioGRID) [PMID 11864604, 15604093]; NR0B1 (BIND/IntAct/BioGRID) [PMID 15604093, 25416956, 31515488, 32296183]; NR0B2 (IntAct/BioGRID) [PMID 14963109, 20516075, 21459093, 32296183]; NRIP1 (BIND/IntAct/BioGRID) [PMID 15604093, 16439465, 31515488, 32296183]; NUP160 (IntAct/BioGRID) [PMID 25416956]; PAX6 (IntAct/BioGRID) [PMID 32296183]; PNRC1 (BIND/BioGRID/HPRD) [PMID 15604093]; PNRC2 (BIND/IntAct/BioGRID/HPRD) [PMID 14651967, 15604093, 32296183]; POMC (IntAct/BioGRID) [PMID 32296183]; PPARGC1A (IntAct/BioGRID) [PMID 12470660, 15821111, 18063693, 19171140, 19914244, 32296183].
ESRRG interacts with PPARGC1B (IntAct/BioGRID) [PMID 12470660, 20211142, 33961781]; PRKN (BioGRID) [PMID 21177257]; PROX1 (BIND/BioGRID/HPRD) [PMID 15604093, 33961781]; PRPF8 (HPRD) [PMID 12470660]; PSMC5 (BIND/IntAct/BioGRID) [PMID 15604093, 32296183]; RAD50 (BioGRID) [PMID 33961781]; RBIS (IntAct/BioGRID) [PMID 32296183]; REL (IntAct/BioGRID) [PMID 32296183]; RINT1 (IntAct/BioGRID) [PMID 32296183]; RNASEH2A (HPRD) [PMID 15604093]; SAE1 (IntAct) [PMID 18063693]; SHTN1 (IntAct/BioGRID) [PMID 25416956, 32296183]; SNIP1 (IntAct/BioGRID) [PMID 32296183]; SP1 (BioGRID) [PMID 16439465]; SRA1 (BioGRID) [PMID 20398657]; SRPK1 (IntAct/BioGRID) [PMID 23602568]; STAU1 (BioGRID) [PMID 36232890]; SUMO1 (IntAct) [PMID 18063693]; SUMO1P1 (IntAct/BioGRID) [PMID 25416956]; SUMO2 (IntAct) [PMID 18063693]; SUMO3 (IntAct) [PMID 18063693]; TLE1 (BioGRID) [PMID 14651967]; TNNI1 (IntAct/BioGRID) [PMID 32296183]; TNNI2 (IntAct/BioGRID) [PMID 32296183]; TP53 (BioGRID) [PMID 33961781].
ESRRG interacts with TRERF1 (IntAct/BioGRID) [PMID 32296183]; TULP3 (IntAct/BioGRID) [PMID 23414517]; UBA2 (IntAct) [PMID 18063693]; UBE2I (IntAct) [PMID 18063693]; UBL7 (IntAct/BioGRID) [PMID 32296183]; VAX1 (IntAct/BioGRID) [PMID 32296183]; ZNF438 (IntAct/BioGRID) [PMID 32296183].